Gene list: PMC7483747 F3
Species: Homo sapiens
Database: Enrichr library PFOCR Pathways 2023
Study: PMC7483747
Set type: genes read from a pathway figure of a published paper
Resource: https://pfocr.wikipathways.org/

Genes (10):
BRAF PAH RET CP MAK GRB2 TRA NODAL TLX2 GSC
